# MP:0006267 abnormal intercalated disc morphology

Organism: Mus musculus
Source: Enrichr library MGI Mammalian Phenotype 2017
Set type: genes associated with a phenotype

Genes (13):
- Alpk3 (alpha-kinase 3)
- Ate1 (arginyltransferase 1)
- Calr (calreticulin)
- Csrp2 (cysteine and glycine-rich protein 2)
- Csrp3 (cysteine and glycine-rich protein 3)
- Des (desmin)
- Esr2 (estrogen receptor 2 (beta))
- Ighmbp2 (immunoglobulin mu DNA binding protein 2)
- Lmod2 (leiomodin 2 (cardiac))
- Plec (plectin)
- Vcl (vinculin)
- Xirp1 (xin actin-binding repeat containing 1)
- Xirp2 (xin actin-binding repeat containing 2)
